Organism: Bos taurus
Source: Gene Ontology annotations
Aspect: molecular function
Evidence codes: IBA biological aspect of ancestor; IEA electronic annotation; ISS sequence or structural similarity

Genes annotated directly (3):
- PRMT7 (protein arginine methyltransferase 7): enables, IEA
- PRMT8 (protein arginine methyltransferase 8): enables, IBA; IEA
- PRMT6 (protein arginine methyltransferase 6): enables, ISS; IEA

GO term: protein-arginine omega-N monomethyltransferase activity
Catalysis of the addition of a methyl group to either of the unmethylated terminal nitrogen atoms (also called omega nitrogen) in peptidyl-arginine to form an omega-N-G-monomethylated arginine residue. The reaction is S-adenosyl-L-methionine + [protein]-L-arginine = S-adenosyl-L-homocysteine + [protein]-Nomega-methyl-L-arginine.
Identifier: GO:0035241
Synonyms: protein arginine omega-N monomethylase activity
Parent terms: is a protein-arginine N-methyltransferase activity
